NONMMUG020139
Mus musculus, miEAA, NPInter mature

microRNAs (4):
mmu-miR-196b-5p, mmu-miR-449a-5p, mmu-miR-409-3p, mmu-miR-196a-5p
